Compound: GNF-PF-3023
Species: Homo sapiens
Database: DGIdb

Targets (9):
- CLK4 (CDC like kinase 4): DTC
- AURKB (aurora kinase B): DTC
- MAP4K4 (mitogen-activated protein kinase kinase kinase kinase 4): DTC
- IRAK4 (interleukin 1 receptor associated kinase 4): DTC
- FLT3 (fms related receptor tyrosine kinase 3): DTC
- MAP4K2 (mitogen-activated protein kinase kinase kinase kinase 2): DTC
- SYK (spleen associated tyrosine kinase): DTC
- MAP3K20 (mitogen-activated protein kinase kinase kinase 20): DTC
- MAP4K5 (mitogen-activated protein kinase kinase kinase kinase 5): DTC
